Transcription factor: WRKY45 (AT3G01970) (part 2 of 3)
Species: Arabidopsis thaliana
Database: AGRIS AtRegNet

DAP-seq targets, PMID 27203113, continued:
AT1G11185, AT5G08010, AT5G37980, ABCC11, AT5G39990, AT2G26450, AT2G38920, CYP705A2, AT5G61940, AT3G13990, OPT1, AT2G30780, NRPA2, AT2G42140, AT5G64880, KUP6, NAC094, MAP70-4, GA2OX8, AT5G64380, CRF4, ATCS, OVA6, AT1G28250, AT2G06760,
FRS4, SHR, AT3G04960, AT3G05220, AT1G70780, ZW9, UGT74F2, AT2G14910, AT3G20640, PGLCT, HYP1, AT2G42480, DCP2, FBA6, LON3, AT5G05720, ACBP3, RLP50, MYB116, AT4G06585, SCPL19, AT2G31345, AT1G10040, AT3G22183, CMT3,
AT1G72880, AT4G02620, LTA3, AT3G61240, BRG1, AT1G33250, AT4G30180, AT5G49665, EXPA14, CUL3, PSAT1, ZF14, SAUL1, AT5G05180, scpl14, CDS1, TEL2, DME, DPL1, AT1G09260, AT5G40348, AT4G06676, AT2G32291, AT2G44600, AT4G06700,
PGSIP1, CR88, AT4G13500, AT4G25670, AT3G29644, AT5G35740, AT5G08540, MENG, AT3G13432, AT4G36680, RHA1, AT3G48220, LOG6, AT5G55350, AT5G47920, AT3G50990, AT4G17765, AT4G16195, BUD2, AT4G03965, NRT1:2, AT5G55100, EXT3, AT4G20730, AT1G45832,
AT3G47090, AT3G15960, RABA1e, AT5G61560, AT1G28080, emb1067, AT2G03810, AT2G21020, AT3G16555, APC3, scpl50, AT2G07720, STY17, AT5G08390, AT2G04100, FRO3, RLK1, AT4G21213, GSA1, AT1G24210, AT5G01365, AT1G74088, PRR5, GRX4, PP2-B1,
AT5G67050, NAD-ME2, EPF1, PUP18, ETT, AT3G54750, AT1G72270, ZYP1a, AT5G06570, AT2G13170, AT3G14395, OCT6, AT4G04200, AT2G22122, LigB, WAG1, AT3G04220, AT2G47890, AT5G61260, AT5G05570, EXPA19, AT1G11340, AT1G50000, AT2G07483, AT3G06437,
GLTP2, AT5G47700, AT1G42602, AT5G04730, SDR3, ERS1, AT3G42645, CRK26, IAA30, AT4G08570, AT1G45140, AT1G47530, EDA36, AT3G17400, AT3G16840, AT4G22980, AT3G32975, AT3G19530, scpl44, AT1G53345, AT5G08480, CYP710A3, AT1G69760, AT3G57760, AT5G43770,
CESA10, AT5G35777, NdhU, AT1G24560, ATHAL3B, AT2G21905, AT1G29670, AT5G51670, AT5G61345, AT3G11600, CNX5, AT1G10350, AT5G44418, TRM3, MIR169h, RLP30, AT1G15885, AT3G42100, AT1G45207, AT1G61100, AT4G11940, EIF4A-2, EXO70E1, AT5G31804, AT1G64385,
AT5G14710, AT5G08430, ATCHX8, AT5G37017, AT4G24530, GATL5, ABCB11, WIP3, CCR2, AT5G14980, AT5G08520, AT5G05300, AT5G04120, AT3G29680, AT2G47310, AT1G51620, AT2G30850, AT3G14517, AT3G45070, AT1G50770, SIP1A, AT5G16900, AT3G03700, TAF6B, AT3G25597,
AT1G16230, AT5G23903, AT3G13898, AT1G10900, OPT4, AER, SCP2, AT1G21380, CCP3, ENODL14, AT5G59790, AT4G32440, AT3G45200, AT4G10720, AT3G22030, AT5G28285, AT3G43980, AT3G48205, AT3G12620, AT2G05786, MIR400, DOGT1, AT1G28850, SWEET8, AT1G16040,
AT2G24615, AT2G14290, MMD1, AT3G22690, MUR4, AT4G34950, AT3G41761, IRX14, AT2G23330, AT2G21840, ABCG37, AT3G42160, AT1G54620, ZFP8, AT4G38060, AT4G01040, PIL1, CKX2, Rap2.6L, MEE39, AT4G31230, AT4G40050, AT5G20090, VHA-A2, AT4G29590,
AT5G45170, AT4G34380, AT1G74990, AT5G28823, AT1G56500, AT1G11060, FLS4, AT3G60286, AT1G23840, AT4G15960, AT5G25930, LQY1, AT1G06923, PAP9, TOE2, AT4G30170, AT3G46540, AT2G29910, AT4G11440, AT2G14080, TPP, MYB30, RPM1, LURP1, GLR2.1,
AT3G21351, AT5G10130, DMP2, AT2G26690, AT1G76705, BGAL5, NAC062, AT2G23530, ATI1, AT5G44575, AT2G02510, AT3G50170, AHL18, AT4G40070, AT2G44198, HB30, AT3G27360, AT1G11500, PKT3, AT4G09432, AT5G39581, AT2G46550, AT1G55160, AT1G45010, KCS19,
AT5G54370, AT1G30720, STIPL1, scpl26, APPR6, UMAMIT13, AT4G08691, DUF7, PREP1, HBT, AT1G17640, ANAC026, AT1G50340, AT1G01471, AT5G48540, AT3G26115, NIP1;2, AT1G61150, WRKY48, AT1G43775, PLDDELTA, AT3G27150, AT1G48100, ABC1, PHO1,
GYRB2, AT4G14370, AT1G06170, AT1G61890, AT3G42830, AT4G40000, AT5G67350, AT5G39090, LOG3, MRN1, AT1G26130, SHM2, AT3G62500, AT5G60170, AT3G46850, AT2G28710, ASY3, AT1G70200, BHLH92, GDU5, AT2G28280, AT1G18210, AT1G54700, GRF10, AT5G15700,
AT3G03855, ZAR1, AT3G52330, AT3G27473, JAZ6, AT1G17400, Tudor1, HY5, MLP34, AT5G24318, AT3G63360, AT2G24170, AT4G04925, AT1G68400, MMZ2, AT3G29771, LACS2, AT3G54200, CHX26, AT2G16595, AT3G63380, YDA, NCED6, AT1G13635, AT1G32730,
AT2G24250, MIR162a, PSK2, AT5G42330, AT5G44894, AUX1, AT1G24440, AT1G03590, AT3G24750, UXS6, MAG2, MYB53, Prx37, alpha-ADR, AT1G36060, GH9B1, WRKY11, AT4G08850, AT1G52950, AT5G17340, CLPS5, CYP705A5, AT5G65560, POLA2, AT5G64460,
AT2G34060, AT4G36430, AT1G22330, TPP2, AT1G63470, HKT1, AT1G72870, AT3G15120, MIR829, UGD2, AT4G20770, AT3G14380, AT1G21000, AT3G43635, DOF1, AT1G55365, AT1G35350, AT1G77290, AT5G05350, FAR1, CSLD6, NUDX19, AT3G25400, SAB, AT5G41890,
HDG11, MES17, AT2G46940, AT2G39960, FMO GS-OX5, ZIP2, AT1G50970, PID, STP1, DEK1, NEK3, AT2G44260, AT5G07150, AT2G20835, AT3G17225, BGLU46, AT1G54820, AT1G05700, CYP72C1, AT2G08986, AT4G21700, WNK2, HR4, AT1G31720, AT3G61198,
AT1G49870, AT1G67570, MIR167a, AT4G28800, AT2G34190, SEH, LUG, ARF19, AT4G15670, VRN5, AT5G02420, AT1G07310, AT5G58784, TPS04, AT2G39518, AT1G18290, VHP2;2, AT1G70100, AT1G65070, AT5G03640, MPK2, AT4G34960, AT5G45660, PFA-DSP2, CYP705A27,
AT1G07175, AT5G10745, AT2G36690, AT3G05050, AT1G31355, AT1G51310, NOV, AT5G42290, CRK13, AT2G33890, AT5G60730, NTMC2T2.1, FY, AT2G27630, MYB70, AT2G17036, AT1G44707, AT3G13310, AT1G68680, AT5G07315, AT1G31163, AT5G64100, AT5G38035, AT2G17320, APT4,
AT4G04340, NAC019, OST1, THO2, SQD2, GTR2, GR-RBP5, AT5G29720, AT3G49050, AT1G70250, AT5G09460, AT5G54067, AT4G10655, AT1G09980, AT3G13882, AT5G59640, AT5G45630, CYP735A1, G6PD5, AT5G11080, PDC3, EDA18, AT1G61270, OTP80, AT1G19380,
RBOHD, AT3G56610, RNL, AT2G27900, SULTR3;4, HDH, AT3G53490, AT4G03816, AT1G61370, AT5G54700, C4H, AT2G17340, AT1G28990, RALFL4, AT2G34350, SUP, AT1G28327, PUP19, AT1G30680, AT1G49560, BBX29, ROP9, AT2G46494, AT5G01130, AT5G48370,
AT3G10116, AT1G09400, AT3G52470, AT5G54350, AT5G08310, AT3G27520, AT2G13760, PYR4, MEE66, AT5G59170, AT3G59080, AT2G20298, AT5G10830, AT4G10170, AT4G36660, AGP26, AT5G44860, AT1G13480, COP1, AT4G37620, AT1G03440, ACS9, AT1G33430, AT3G23550, AT5G07140,
SCL13, AT4G06646, AT3G08610, RPL23AB, AT5G09876, AT1G03740, AT1G68330, AT5G01210, AT3G27200, WRKY15, AT1G03730, TIC110, AT3G03510, MYB15, AT3G61280, GEA6, EMB2785, AT5G38340, AT5G61120, HMGB3, SK15, AT3G51450, RLP32, SEC5A, AT2G02440,
AT1G05450, AT4G10507, AT2G33930, AT3G30281, AT2G20400, MET1, AT4G22190, WRKY27, AT5G11960, AGP9, MEE32, AT5G42190, PANK2, AT2G04135, AT3G47100, NET1C, ICK1, AT1G33780, AT1G14340, AT3G18930, AT5G62420, EPC1, FP3, AT1G68875, EDA8,
AT4G14230, AT2G45820, AT1G77200, AT3G25720, AT3G15935, AT5G11360, PP2-A14, AT1G26610, AT4G07800, CYCD4;2, WRKY35, UBC25, CPSF160, CYP86A2, AT4G33720, P4H2, PUX2, AT1G24320, AT3G06142, AT5G07650, AT1G33930, AT5G49170, GGT1, AT4G24090, AT1G10865,
AT3G11310, AT1G08050, AT5G22315, AT5G29613, AT2G12770, CPFTSY, AT1G25460, AT5G41660, SUC8, ECA2, AT5G47710, GIL1, AT4G11945, AT5G54720, AT4G22440, AT3G27845, LGT9, AT4G18205, SUC1, AT2G35030, AT5G27280, PDCB4, AT2G15750, AT5G33260, IREG3,
AT4G12060, AT5G33330, AT1G35570, AT5G66790, AT4G21902, AT3G58060, AT4G11340, AT2G28085, AT5G53742, AT5G38250, AT5G05310, MYB47, AT2G30620, AT3G19200, ANL2, AT3G54740, AT3G23160, AT1G61850, AT4G27450, AT1G11540, ULP1A, AT5G23370, AT3G13662, AT3G52800, AT4G18900,
AT4G33760, AT5G39370, SMC3, RLP19, AT4G14970, AT4G22640, AT1G30660, AT5G02680, AT1G43580, PUB24, ILR3, HB-7, AT5G08350, AT2G21230, SEC1B, AT4G19930, ABCF3, HB-3, AT3G50860, GPX2, AT1G52330, ERF8, AT3G61820, bZIP58, PLL3,
AT1G45231, AT4G33160, HCF244, AT5G57181, MPK20, MT1A, AT2G15500, AT3G26720, AT5G51400, AT5G44990, AT3G54880, CYCA2;3, AT3G53590, SDG14, AT3G51290, CIP1, AT5G14140, SGT1B, AT5G65380, AT2G26970, MBD11, AT5G26630, GAMMA-ADAPTIN 1, AT3G06750, IOS1,
CSLD5, GSTU9, AT1G75600, AT4G19239, AT5G54460, AT5G58150, AT3G44280, AT2G40008, NAC025, AT3G52580, TAP46, AT1G45242, AT1G28640, AT2G30985, AT3G50190, CYP705A8, AT2G03250, MTO1, AT4G12050, AT3G60850, ILL3, AT3G27990, AT2G37220, COX6B, MIR169i,
AT5G67630, AT4G04320, BOP1, AT5G28288, KCS10, AT1G68710, AT5G26731, LCR63, GMD1, CBL1, AT4G27660, AT5G48675, GID1A, AT4G28420, AT5G38130, AT5G18500, AT3G15700, NUDT6, AT5G57500, GLX2-5, AT1G75710, AT5G35753, AT2G45460, AT2G25070, SRP2,
TLP7, AT3G46990, AT2G43450, AT1G13605, PUM19, AT5G47250, AT1G71910, AT5G54790, AT5G52030, AT3G30390, EXO70H7, ENODL22, AT3G45660, scpl16, AT3G24518, AT3G58310, AT4G33040, AT1G35830, AT2G43700, AT3G63020, AT5G09463, CYS2, AT2G03900, AT4G31650, AT5G16800,
ATL15, AT5G24450, QSOX1, BGLU45, AT3G60647, AT4G33420, AT5G44600, AT1G70550, NUB, BIG, FHY1, AT4G18815, AT4G31130, AT3G51360, AT4G30060, GDH2, AT5G28300, AT3G61810, ALP, AT5G06490, AT2G47630, AT3G44610, PPX2, AT5G48800, AT1G33440,
AT5G63085, AT3G20760, AT4G39020, AT1G61730, AT4G18940, AT1G77765, AT2G38680, DET2, AT1G67328, AT3G18510, FEI1, AT1G58590, ERF1, LLG3, HB17, PSAH-1, RGF7, AT1G12990, AT4G39840, AT5G23430, AT3G09050, AT3G49400, AT4G27852, HMGB2, AT1G76120,
AT1G11925, AT3G16280, AT3G13500, NHL3, AAT1, PSY1R, AT2G28690, IDD14, AT2G07180, GSTF2, CBL7, AT2G01990, LAC17, AT5G05230, CUC2, LACS9, BT5, AT4G32105, AT1G69510, NOP56, AT2G19460, AT5G18840, AT3G11590, AT1G20816, AT1G14820,
LAZ1, AT3G59230, AT5G40860, AT5G18310, AT5G61660, MYB78, ATJ1, OBF5, DDB1A, WRKY26, ABCB4, ARFB1C, AT1G07580, AT4G32460, AT1G44160, CYP81D3, SVB, AT5G26770, AT1G10340, AT5G09461, AT5G23989, RSY3, AT1G75620, AT5G66490, AT4G11393,
KEA1, RHF1A, iPGAM2, UPF3, IWS1, AT3G21810, PRXCA, NodGS, MYB119, AT2G47500, AT2G15670, LEA, AT1G43675, AT1G51970, AT3G58520, AT3G49370, ARI5, IQD19, SAC3C, AT3G61950, UGT85A2, PIP5K9, AT4G17850, AT3G01980, CUC3,
LECRKA4.2, AT3G53810, CDEF1, ANAC087, AT5G07810, AT1G19840, AT1G51890, KRP6, AT2G44360, AT2G39630, AT4G37180, AT5G35965, AT4G24175, GMII, AT2G24750, AT2G29360, AT5G25615, AT5G48860, AT5G66060, CYP705A21, AT1G66180, AT1G50180, AT2G06922, EIN2, AT5G22690,
LSM6A, AT5G04780, FDM1, AT3G19430, AT1G26850, AT5G01960, AT5G24610, HOG1, APRL4, AT1G17330, AT2G25210, hda17, AT5G40910, PIR121, EDA12, AT5G27510, AT1G16640, AT4G35165, PHT1;1, AT3G59300, AT3G05390, CDPK1, AT2G40230, AT5G63340, AT1G74680,
AT5G24210, CINV2, PHT1;3, AT5G67200, AT5G58740, AT3G52060, AT4G40011, AT5G44580, AT5G03330, AT2G23870, CYCA1;1, AT2G11320, AT2G37195, MYB50, AT1G17450, CYP82C3, SCPL51, AT5G66670, GAMT2, AT4G15775, AT1G66830, AT3G30540, VAP27-1, AT1G30340, RKD4,
AT5G55610, ER, AT3G19370, AT3G51330, TBL15, CPK22, PROT2, AT3G19240, AT1G74350, ATPMEPCRD, AT3G50040, AT5G01570, THH1, AT1G49730, ADR1-L1, AT4G23720, HEMG2, AT3G14280, PRE5, AT1G70720, AT5G46720, ARGAH1, AT1G70050, AT5G22050, AT3G48960,
AT2G05910, PUB25, UXS4, AT2G46375, AT1G29320, NAT7, LRR XI-23, CYP705A33, AT3G52250, AT4G32970, CYP81K2, AT1G72720, ROPGEF1, AT1G21520, AT5G01445, AT2G05530, AT5G25440, AT1G15190, CYP71B19, AT5G49280, AT4G09587, AT3G43522, ARI9, AT4G24265, GA20OX3,
MIR166f, AT2G28540, PRXR1, WRKY58, AT4G29750, AT3G17150, RPSAb, AT5G11220, HMA5, AT1G78780, AT3G46930, UMAMIT42, AT2G05000, AT4G15755, AT3G32475, AT3G45530, CYP84A4, AT1G53625, WRKY9, CXE5, JAL31, AT1G70770, AT1G72120, AT2G19940, RTFL4,
AT1G33130, AT5G40981, SKIP5, AT3G14260, AT5G28295, RPS15, AT5G08690, AT2G14710, ERDL6, AT5G18230, PGSIP2, MLO15, AT2G37980, AT5G10110, AT1G02360, ROPGEF6, AT1G29600, AT3G61770, AT1G72060, AT1G60380, AT2G46380, AT4G17900, AT1G09600, AT1G10650, GH3.17,
AT3G21970, GulLO3, AT4G32000, XEG113, AT2G23171, AT3G61310, IBS1, MIR394b, UBP1, AT5G28927, AT2G33509, AT5G54760, AT4G14805, AT4G15040, ATM, FRO8, AT3G13880, AT3G45935, AT1G26660, AGL97, AT4G28450, MYB104, AT1G28040, AT4G01780, VSR5,
AT1G34360, AT3G28950, AT1G16360, AT4G18840, AT4G23915, YUC3, AT3G51940, AT3G61300, AT4G28990, BZIP27, AT2G17000, CSLD2, AT1G58090, AT3G19010, PHO2, UGT84A2, PTAC16, NF-YA8, EXO70E2, NCBP, AT5G06265, RLP13, MCA2, MYB46, AT3G03680,
ABCG29, MYB96, NRAMP5, AT4G25400, AT4G03695, AT3G24780, EMB3120, AT3G01323, ATCSLC08, AT1G75000, IAA7, AT3G19615, AT2G42100, AT1G28620, AT5G57480, AT1G21528, VND7, HDG2, AT5G44730, PSKR2, AT1G15450, AT3G26934, NIA2, AT5G56960, HAP13,
LBD1, AT5G45700, AT2G28605, GNC, RLP16, AT4G22760, AT4G19380, AT5G45590, NRPB4, AT4G39952, AT2G47640, AT3G44718, AT3G04590, YSL2, AGL24, NARA5, AT1G52670, AT4G13615, SUB1, sks4, CXE20, SWEET11, AFH14, PSK6, SELT,
AT5G22530, UBA 2, PDIL2-2, AT1G24485, AT5G07330, AT1G55100, ACS7, AT3G57400, AT1G18382, AT4G16800, MAKR5, AT1G59550, AT5G19700, SYP111, AT1G67310, AT3G45710, ZAT6, AT4G14780, AT1G22830, AT1G53640, AT1G45688, PGP1, AT1G06700, GDI1, SHB1,
AT4G12180, MYB120, AT3G60090, IDL4, AT1G38065, NPR4, TPST, AT4G11200, ATCRT1, AT4G14720, AT5G04920, AT3G54150, AT4G24320, CLE13, AT3G51370, AT5G13250, AT1G73860, AT1G12244, AT2G40050, AT5G61550, AT1G09026, AT3G07450, AT1G43940, ty2, AT3G30430,
AT2G22420, AT4G36850, AT2G39980, AT4G32375, AT2G07600, AT1G51035, AT3G15630, AT2G33205, AT1G70990, AT4G15070, AT4G11580, OBE1, AT5G51830, AT4G25690, AT5G19880, EMB2744, ICS2, NCED3, AT5G44970, AT5G66580, AT5G37610, AT5G39790, NAC086, TBL7, AT3G44850,
Hop1, NCS1, AT5G55460, ZIP11, AT2G38870, AT4G34400, AT5G59740, AT1G17495, AT4G01610, TRX2, AT1G53380, G18F, AT3G18779, SUB, AT5G46930, AT5G38905, CID9, AT5G35240, AT3G17365, AT3G28770, AT1G60010, MAPKKK13, AT2G45630, FC1, AT4G16530,
LAC2, AT5G38195, CAX4, HMG1, AT5G28050, AT2G15650, AT4G19520, AT5G41774, AT3G17100, AT1G75590, AOC3, PDK, AT1G48490, MIR407, IAA18, GPX3, AT5G28894, MYB94, AT5G47150, HAK5, MO1, AT4G00890, BRG3, ARSK1, NIG,
AT1G04360, TPPG, TT2, AT2G20805, EDA40, AT2G13730, AT1G78830, AT2G22660, SPP2, AT5G19420, EXT13, AT5G25470, ATAUX2-11, FH4, AT1G79740, AT1G17160, AT2G15160, PKP-BETA1, AT4G09300, EXPA23, AT5G02220, MYB68, EDA34, KCR2, AT2G35570,
AT1G27020, MOR1, AT5G65920, MIM, AT5G51590, IGMT4, BRS1, LCR82, CSLA07, AT5G54400, AT1G51805, AT5G49000, AT5G28610, NAC044, AT2G25430, AT2G43720, AT5G50330, AT1G28970, AT3G30685, AT1G10180, AT2G26810, AT4G05170, EP3, AT4G35380, CCOAMT,
AT5G38275, AT1G45244, AT5G03435, CSLA03, AT3G49960, PSEUDOSRKA, AT2G47370, HPT1, APK2A, USPL1, AT2G33855, AT3G48209, SYP125, AT3G15518, AT5G34864, ERD2, SAL1, AT5G61880, MSRB9, CDKB1;2, AT4G24110, AT5G47170, AT1G71170, AT2G17760, AT5G40590,
AT2G32580, AT1G51645, AT5G14860, AT5G48440, AT1G05085, ACR11, HB4, MEE4, AT3G09470, AT5G19090, AT1G76994, AT5G64170, AT4G24840, AT3G50280, AT4G00005, BSK2, SDR2, SOBER1, CHIA, RIN3, AT3G23090, CYP702A7P, TH8, AT1G78170, UTR3,
AT5G29550, AT1G62090, MIR858a, HAT3, MOS11, AT5G54870, AT3G48710, AT2G45710, DOX1, AT2G38240, AT3G19250, AT4G17250, AT3G18773, AT4G09770, AT5G42420, G6PD6, AT1G66450, AT4G37820, ATM1, AT2G31902, AT5G46195, BBX32, AT4G29090, POR C, AT5G28143,
ERO2, AT4G19902, MYB3, AT3G20650, AT2G36815, AT5G64710, CYP707A3, KIN1, AT2G39920, AT3G62220, AT3G46700, PHV, SWEET3, PUCHI, AT4G08450, PFI, AT5G53830, AT3G09405, AT2G04925, AT3G52870, AT3G61980, AT2G41830, AT1G76350, AT1G69660, CRK,
AT2G27320, AT1G29060, SNAP33, ATPQ, AT5G57340, AT1G05920, AT5G55530, GXM3, SCAB1, SIP1, PUP7, AT3G14840, RSH4, AT2G22220, CKA1, FTSH1, AT4G28340, AT1G44020, GSTU3, AT1G03660, ERF104, GAPCP-2, AT1G03290, AT5G53486, AT1G75510,
CMPG2, AKR4C11, AT5G47225, AT2G22942, AT5G06220, AT1G74870, SCPL11, AT4G29770, AT4G32860, AAT, AT2G05803, ATLIG4, ELIP2, AT5G09345, AT5G61890, MYB305, AT1G71290, LNG1, ERF14, RIN4, 3BETAHSD/D2, AT3G06880, AT1G67130, AT1G19240, AT3G53080,
AT1G05291, GRF7, PTR1, GSTZ1, AT1G27470, GA2OX4, EXLA3, UMAMIT35, WIT1, AT5G56975, AT2G45750, CYP82F1, AT1G80400, PBCP, CYP708A1, AT1G12590, AT5G59210, AT3G45256, AT4G08039, AT5G35460, AT1G56660, AT1G23710, AT2G43371, AT4G39900, AT2G02700,
AT5G44660, AT5G17830, AT4G19500, CSA1, AT3G50210, AT5G03377, GH3.1, WRKY49, ABCG3, CBL6, AMT1;2, NPSN13, AT3G20340, AT1G10720, AT1G36970, HA11, AT1G53110, TPS1, BSK3, AGL15, AT5G66675, GLOX1, AT5G47070, DGK2, AT5G64550,
AT3G01870, AT4G25030, JAZ3, OGG1, AT5G46871, AAP4, WRKY29, CYP78A8, AT5G02930, AT4G33985, AT5G44090, UXS5, RPS6, BIK1, AT5G25200, AT1G36445, SPDS3, AT5G24340, AT3G58330, DAR6, AT5G60680, GLR1.3, AT4G24970, HCF153, AT3G03405,
AT1G65490, AT5G41740, AT5G45280, AT1G26620, AT4G18255, NF-YA10, AT2G30840, AT4G13550, VEL1, HVA22J, AT5G22780, AT2G17610, AT4G32990, AT2G33390, AT4G39610, AT5G28253, MYB92, SAG24, TIC, B160, BZIP28, AT1G17340, AT4G37100, AT5G20050, AT1G67325,
AT5G66260, AT3G05440, AT4G24750, AT4G02655, AT5G60320, AT4G05510, AT1G54385, WRKY36, AT3G21770, RUXF, AT1G16170, AT5G03880, AT5G66070, ARAC1, AT5G32070, AT5G24250, AT5G06660, AT5G08460, NADP-ME4, AT5G53590, PHYC, AT3G59310, AT5G51490, UMAMIT46, AT2G34450,
MTHFR1, AT1G63280, AT4G02480, RECA1, AT3G47490, GSA2, HCEF1, AT5G29635, AT1G33340, EDA39, FAD6, AT3G08820, NDB1, UAP56a, AT2G01050, AT1G24240, A/N-InvC, AT5G18920, AT3G03280, GAUT6, PERK9, AT2G37700, AT5G52480, AT1G52810, AT2G31990,
RMR1, AT1G48640, ATM2, AT5G53020, AT5G15270, AT3G19100, AT1G74840, AT5G67340, AT3G52030, AT1G61500, LBD21, AT5G33300, WRKY22, MMP, RUP1, CNGC8, LACS4, CYP705A24, DTA2, GAE1, DMR6, AT1G73490, EXO70H2, CYP98A3, AT1G56050,
AT1G20310, IDL2, AT3G07195, BRCA1, AT1G46192, AT5G06480, PPC1, AT1G04430, XBAT34, NDR1, AT1G30730, VDAC1, AT3G05810, HEMA2, AGL79, AT5G64690, WNK4, AT1G11440, AT5G12300, AT3G43610, AT1G77770, AT1G51920, AME3, AT2G10990, AT2G05330,
AT1G62120, AT4G28160, AT3G17490, AT5G56590, AT5G59990, RPL24A, PAM1, AT2G23950, AT3G19055, AT5G44230, AT3G15810, AT4G17580, SCI1, MYB2, SOBIR1, AT1G61350, AT1G75670, AT4G00580, ATN1, MLO14, AT5G28600, AT5G60010, AT5G25070, VPS46.2, AT3G17410,
AT1G12100, AT1G69790, AT2G35910, UCC3, ATL2, AT4G35500, DRP3B, AT3G43570, EXO70H1, AT2G18140, AT2G43210, AT1G62290, AT3G48900, AT2G23450, AT4G22285, CSLG3, AT4G11190, AT5G06990, LAC11, NCED2, AT1G80450, AT2G17723, NBR1, AT2G31710, AT4G05310,
MYB16, AT2G32760, AT3G54460, IQD26, AT5G47740, AT4G12280, AT5G23760, APD1, AT5G01750, AT5G51510, AT1G74360, CYP705A28, SAUR9, AT3G59660, AT2G35859, AT4G03020, XT2, AT4G17660, AT1G47810, AT3G26360, ACO2, AT1G55590, AT1G54955, AT2G29065, RLP33,
AT3G60200, AT3G51540, AT3G51890, AT2G27590, AT1G15800, MYB17, MIR396b, CML37, AT5G10530, AT3G60710, AT5G57710, AT4G02325, AT2G41835, AT3G55160, AT3G09620, AT4G23740, DEL3, EMB3012, AT5G41800, AT1G30910, AT2G03010, AT2G01460, LUH, ATR1, AT1G33817,
AT5G27230, NAC070, AT2G30032, ROPGEF12, ARR3, AT3G52105, AT5G67540, TFIIS, VIIIA, AT4G11680, AT3G06780, HS1, AT4G33890, CYCD3;1, AT5G38000, AT5G19172, AT2G22750, AT1G11125, AT2G47440, AT4G34330, CRL1, ETFALPHA, AT5G14940, AT5G60150, SULTR1;1,
AT3G60520, AT1G02590, RLP31, NAC067, AT2G04680, AT3G50790, AT1G34690, AT5G43230, AT5G03370, AT3G58940, WRKY17, AT5G11840, PDF1.5, RS2Z32, AT1G03040, ABCG25, AT1G28680, AT3G58720, TIM, AT3G11560, AT4G20930, PSK4, AT3G24927, AT5G07770, AT1G60095,
AAE7, AT1G09490, AT5G52800, MIR397a, AT1G66460, AT5G18490, AT3G21985, APC10, AT4G12500, AT1G17145, AT5G27970, AT1G68440, AT3G60780, AT4G00160, AT3G23570, AT3G43020, AT5G21940, STO, AT1G14170, AT4G33440, DL1, AT4G01960, AT4G37483, AT1G23230, AT1G18170,
AT3G28560, AT1G01500, ATE1, AT4G31210, AT5G35076, AT2G36580, IGMT1, STP4, AT5G49525, AT5G46910, LBD26, FLA1, AT4G10220, AT4G00700, AT5G42960, RK3, RIC10, AT1G71950, AT1G52180, AT4G34730, AT2G38255, BETAG4, EMB2773, FER, CLE14,
AT5G05430, AT1G32190, B ALPHA, AT1G19485, AT4G25620, HB18, VSR7, AT1G72820, AT3G55410, IQD25, AT3G46260, ATG8H, PRHA, EDA24, PUP14, AT1G31040, AT5G48657, AT4G09420, VRN1, AT5G50130, AT2G41710, AT4G31985, BZIP53, PARG2, AT5G65166,
ESP, AT4G09780, LZF1, RHF2A, AT4G04410, AT3G50665, SERAT2;1, AT3G46690, DEX1, LBD19, AGL91, AT4G09644, AT5G49760, GLP5, KCO5, PAP14, AT3G28940, SFC, AT1G35210, AT3G03590, AT2G22426, PSRP3/1, AT4G35240, AT1G21440, AT1G04501,
SRG3, AT2G35410, AT1G58410, AT4G39380, MIR165a, AT5G27771, AT3G02890, AGP30, PME3, SK16, PUP8, AT5G54750, GCH, AT4G30500, SNRK2.2, AT3G30650, AT2G34150, AP3, ABCG28, AT3G57110, AT5G65620, AT4G35170, XDH1, FQR1, AT3G08762,
AT3G55790, AT3G17080, AT3G13930, AT3G55672, ERF53, CYP71B7, AT5G56570, CIPK16, PLP5, AT3G27390, MAPKKK15, AT1G31274, ARR11, AT3G16175, AT3G17580, AT5G58610, AT2G24880, AT5G22620, CR4, AT5G42830, GATL10, AT4G22170, AT1G20100, TLP10, PERK15,
AT3G20300, AT4G28380, AKINBETA1, BI1, SS3, AT4G11790, AT4G32924, AT4G23610, AT2G44060, UCNL, AT2G23860, AT2G40920, AT1G21200, AT5G60966, AT4G02317, AT5G55970, AT5G03905, AT5G25415, UBC33, AT5G06125, AT1G57690, AT2G41178, AT2G04070, CYP705A18, AT4G32360,
AT2G02550, AT1G47570, AT3G15310, RBOHA, BARS1, CYP71B27, LCR66, PUB54, AT4G22990, AT2G18830, AT4G31875, MOS14, AT5G25754, AT1G23610, AT2G27130, AT4G02120, AT3G57890, AT1G75870, AT4G14450, AT3G04750, HA1, AT1G69190, AT1G79245, ZIP7, ENGase85A,
ROPGEF4, LCR5, PSBW, AT1G71691, AT4G27360, AT1G17940, TOC64-V, CALS5, AT4G37190, AT2G14690, AT4G23515, VIK, AT1G74120, AGP15, AT1G47950, CYP71A14, DMT2, scpl18, AT1G05136, AT5G24690, AT2G05780, AT2G15640, AT3G50200, AT2G27080, AT3G59850,
AT2G07811, CRK15, AMT2, AT2G27770, AT2G25380, EIF3B-2, EDA3, AT3G20730, PEPKR2, AT4G23500, CYP71, AGO9, AT4G08250, SLD1, PMT1, ACBP5, DRM3, AT1G69070, AT3G09960, AT1G34470, CIPK5, AT2G43690, AT2G17740, NEK6, AT2G44340,
CKL13, AT3G58090, NEK5, AT2G32235, AT5G10890, AT3G11720, AT1G74610, AT3G61898, AT4G17910, AT3G09010, AT4G27560, MIPS3, NDT1, AT3G13437, AT4G14390, AT1G18335, AT2G41640, FLDH, AT2G42350, AT4G11540, KCS6, AT3G45030, AT2G28810, NAC102, BIA1,
AT3G45050, AT4G07940, TLP9, GOX3, AT5G28630, AT5G49680, EXT4, TTL4, UGT74F1, UMAMIT45, RLP20, AT2G03100, AT1G74910, AT5G04970, MYB37, ADF2, APRR4, RAD9, AGL66, AT1G26930, AT1G76660, AT2G16535, AT5G64830, PRMT4A, AT3G15250,
ABI3, HCAR, CYP705A20, AGL26, HBP5, NIP5;1, AT5G55055, PUB39, AT2G22880, AT4G24130, AT1G46552, DELTA-OAT, NET2B, CYP706A4, AT3G32043, AT3G44516, AT3G54925, AT3G22250, AT5G54780, AT2G42520, AT4G38260, GSTF7, AT5G01670, AT1G61770, AT3G47543,
AT2G41170, CYT1, ICK6, AT1G62310, LTI78, IQD23, UBC20, AT1G69828, NAC047, IPP2, ACS6, AT2G14880, GSO2, AT2G23321, ACDO1, AMT1;3, AT1G67340, delta-ADR, AT1G78420, CLA1, NDPK1, CalS7, AT5G39670, AT4G33150, AT2G11220,
PTR4, AT3G31909, HB23, AT4G01740, BPC7, AT1G33610, AT5G41835, AT4G09130, AT1G63830, AT2G36630, UGE3, ECT6, DEL1, AT1G30690, AT1G78250, PUT2, LBD22, UVH3, AT3G22910, AT1G65845, LAP6, AT2G27385, AT1G74290, AT5G35810, WIH3,
AT4G23000, AT5G02240, AT2G36180, AT1G53430, MEE55, AT1G66780, GolS4, AIL6, AT4G19985, EARLI1, VTC5, AT5G49040, AT3G45730, AT3G20590, DD18, AT2G25975, AT1G22140, SLY2, AT4G33130, AT3G46470, GXMT1, AT1G33550, AT2G20142, AT3G14360, TOC64-III,
AT3G50180, AT5G07910, GS2, AT4G22530, SNRK2.3, ALMT12, AT3G09280, WRKY4, NUC-L1, AT2G07740, AT1G15860, PER4, AT2G15830, AT5G64552, AT2G30940, AT5G01090, AT1G10120, EDS16, RGA1, PSD1, GRL, CLC2, AT2G21520, AT2G14878, AT2G23300,
UMAMIT24, AT4G33060, AT1G20370, AT3G27950, FZR2, AT5G45760, AT4G37553, AT3G57950, AT4G29950, LSU4, AT1G54610, YUC1, AT1G28980, AT5G56690, MYB58, AT3G01720, AT3G14100, ABI4, AT5G06370, AT1G27580, AT1G14260, AT1G19210, KAT1, AT2G25520, AT5G46140,
AT1G47300, MAP70-3, UBP21, MEE23, ETP2, RD21A, AT1G05020, AT4G38250, AT1G05370, AT2G45610, AT5G10040, WAG2, PP2-A6, AT5G66800, CYP705A4, AT1G21930, AT5G55180, IAA2, AT5G37250, AT5G31821, AT1G08350, AT3G22510, Cand8, AT4G34480, XF1,
AT4G17830, BBX28, AT4G29990, AT1G04425, CRK6, MEE16, BNQ2, AT3G19660, GSTU18, AT2G14870, VPS26A, AT5G56460, AT5G11250, AT5G12420, SPT42, AT1G32928, AT5G40920, AT1G54450, AT1G30930, CIPK13, HB16, AT2G16895, NAS1, AT5G44330, GLB3,
AT1G15530, ATK5, NPR3, AT2G41470, AT3G02100, MES14, CYP702A3, CYP735A2, AT2G46915, EC1.4, AT1G56630, AT3G32925, AT1G73970, AT3G06620, AT5G58530, RSH1, AT2G30766, AT3G24190, AT3G27330, AT4G00905, AT2G11600, AT3G53950, AT5G67430, ABCB1, AT1G62410,
AT5G35798, AT2G23755, AT3G13000, AT1G19810, AT4G03540, AT3G55780, AGP20, AT4G19370, AT5G39570, EMB2083, APM1, AT4G07840, AT1G57840, ATTPPA, AT1G33870, PLA-I{beta]2, ZPR1, SPL14, AT2G35345, SHP1, SERK4, AT4G27280, AT1G76510, RABA2c, AT1G22550,
PP2C52, TBL8, LAS, XYP2, AT5G66330, AT4G10980, AT5G51880, UGT76B1, RBP-DR1, AT4G18820, IPT1, AT3G13800, AT3G56360, ADF11, AT1G78922, AT5G62260, SPX4, AGL20, AT3G60210, AT3G03828, WRKY14, AT3G25130, AT1G18160, AT1G23205, AT1G05577,
AT5G48780, AT2G44920, AT1G54890, U2.2, GRF3, AT1G66650, AT1G30757, AT2G44580, SEC8, AT3G29260, AT5G24040, AT2G22805, OVA9, AT1G58050, CESA1, AT3G49350, AT1G16660, AT1G73850, LCR19, SUVR1, AT1G02030, RLP15, PMEI2, AT2G39410, AT4G27620,
AT2G33255, AT4G12410, P5CS1, AT5G41580, AT3G10250, AT5G46013, AT1G33612, AT5G04810, AT2G16240, AT5G48730, SKS6, AT1G32172, AT5G52710, AT5G41290, AT5G50136, AT3G05350, WRKY33, FT, COPT5, AT4G38370, ABCC12, AT1G56140, AT5G62750, AT3G07540, TKI1,
AT5G20736, NIT3, NAC053, AT1G04171, AGL16, PSY1, AT2G28620, AT4G14610, ABCC2, ACA.l, MYB93, AGL6, AT4G00880, AT2G26230, AT5G57035, AT1G78330, AT1G32460, WOX13, AT4G05497, AT5G63500, FUT5, ALDH2C4, GH3.9, AT1G10585, ZAC
